Organism: Homo sapiens
Source: ChEA3 tissue library, brain
Content: genes co-expressed with the factor in samples of this tissue

Co-expressed genes (300):
PRRC2A, GNB1, SBF1, ATN1, GDI1, NLGN2, L1CAM, CELF3, CIC, FASN, CELSR3, KIF1A, NYAP1, CACNG7, APC2, IGLON5, SEPTIN3, ADGRL1, TNPO2, ZC3H7B, GNAS, CLSTN3, CLIP2, BRSK1, TMEM132A,
NRXN2, FAM131B, ACAP3, MEGF8, PDZD4, NISCH, ABCA3, RAI1, CTIF, SCAF1, DAB2IP, MAPK8IP3, RUSC2, ATP1A3, GRK2, POLR2A, RUSF1, CAMSAP3, MTCL2, LMTK3, KLC2, DLG4, CADM4, ARHGAP33, MAPT,
ADGRB2, HDAC5, PRR36, TAOK2, GRIK5, PTPRS, GGT7, LRRC4B, PRRC2B, LENG8, TMEM151B, PIP4K2B, PPP2R5B, PPFIA3, DUSP8, EVI5L, PRR12, UBA1, AP2B1, CEP170B, CELSR2, ANAPC2, MAST1, PITPNM1, EEF1A2,
TESK1, MINK1, SPTBN2, SAMD14, SGSM2, FKBP8, CLSTN1, KIF3C, PIP5K1C, NUMA1, PLD3, BAG6, TSSK5P, PKD1P1, BTBD2, MAZ, ATXN7L3, MTSS2, APLP1, GIT1, MGRN1, NEURL4, SLC22A17, PRRT2, SV2A,
SCAMP5, GSK3A, IRF2BP1, INTS1, MAPK8IP1, APBB1, RIMS4, ADD1, ATP2A2, TTBK1, DNAJC5, GPSM1, MAP3K10, SLC9A3, SEPTIN5, TMEM63C, TLE5, LLGL1, MGAT3, DCTN1, CNTFR, PALM, SYNGAP1, PPP1R9B, GNAO1,
FAM219A, CLIP3, MLLT6, USP20, TTYH3, PSAP, JPH4, PODXL2, B4GALNT4, GRINA, KIFC2, DNAJB2, DIRAS1, TMEM259, PKD1, SNRNP70, SCRT1, PLPPR2, FAM168A, ENO2, STMN3, SEZ6L2, GPRIN1, AP2A1, ZMIZ2,
ARHGEF17, LHFPL4, HID1, MADD, ATP13A2, STRN4, KCNQ2, CNTNAP1, NFE2L1, GABBR1, ARHGEF2, TOM1L2, OBSCN, MAP4, GPR162, HK1, USP5, PLXNB1, RIMS3, IQSEC1, CDC42BPB, RP11-958N24.1, MAPRE3, MAPK8IP2, SLC8A2,
MCF2L, ATP6AP1, WNK2, DDX17, PACS1, AGAP3, ARHGAP23, C14orf132, EEF2, RP5-1187M17.10, HDAC10, MATCAP1, NCAM1, GPR45, TRIM3, LRP1, PACS2, FBXO41, KCNC3, SIN3B, CARMIL3, ATXN2L, PRKCSH, SUN2, SYT13,
TMEM59L, SYNGR1, MPRIP, JPH3, FBXL19, SPOCK2, SRCIN1, INA, MEF2D, ARFGAP1, PHF1, CDK5R1, CALM3, STX1B, PNPLA6, TUBB2A, APP, THRA, RALGDS, SLC32A1, IQSEC3, PRKACA, NDRG4, CLPTM1, EVL,
SHANK1, AC255361.1, DOC2B, TMEM240, SNN, TMEM94, ADAM11, ACTL6B, SEMA6C, AJM1, ARHGEF25, PEA15, PLXNA1, ATP1A1, PSD, RAB3A, ATCAY, STXBP1, SKI, ZER1, GTF2IP4, KNDC1, ZSWIM8, EPB41L1, IGSF8,
B3GAT1, USF2, CADM3, NCS1, CNTN2, PLCG1, CAMTA2, HIP1R, TNK2, ABLIM3, KLC1, SCRN1, CACNB1, FADS2, CD99L2, DMPK, SRRM2, TMEM63B, DTX3, HCN2, NMNAT2, SPEG, SPTAN1, TNXB, CRTC1,
TBKBP1, SFXN3, ARF3, HECTD4, KIF21B, RAPGEF1, MAN2A2, PLEKHM2, ASPNAT, DNM1, TLCD3B, AL034550.1, RAB6B, KMT2D, BRSK2, BEGAIN, APBA2, DGCR2, PPP1R12C, AGAP1, CYP26B1, MIB2, RTN1, CACNA1H, NSMF

Transcription factor: SREBF2 (sterol regulatory element binding transcription factor 2)
